scoliosis
Rattus norvegicus, Rat Genome Database, Mammalian Phenotype annotations

lateral and rotational curvature of the spine

Identifier: MP:0000161
Parent terms: is a abnormal spine curvature

Genes whose perturbation gives this phenotype (1):
- Ngly1 (N-glycanase 1): PMID:32259258
